# negative regulation of extracellular matrix organization

Organism: Mus musculus
Source: Gene Ontology annotations
Aspect: biological process
Evidence codes: IEA electronic annotation; ISO sequence orthology; ISS sequence or structural similarity

Any process that stops, prevents or reduces the frequency, rate or extent of extracellular matrix organization.

Genes annotated directly (1):
- Fap (fibroblast activation protein): involved in, ISS; IEA; ISO

Further genes annotated to more specific terms (14):
- Adtrp (androgen dependent TFPI regulating protein)
- Antxr1 (anthrax toxin receptor 1)
- Chadl (chondroadherin-like)
- Cst3 (cystatin C)
- Dpp4 (dipeptidylpeptidase 4)
- Emilin1 (elastin microfibril interfacer 1)
- Gdpd2 (glycerophosphodiester phosphodiesterase domain containing 2)
- Notch1 (notch 1)
- Pparg (peroxisome proliferator activated receptor gamma)
- Reck (reversion-inducing-cysteine-rich protein with kazal motifs)
- Tgfbr3 (transforming growth factor, beta receptor III)
- Timp3 (tissue inhibitor of metalloproteinase 3)
- Tnfrsf1a (tumor necrosis factor receptor superfamily, member 1a)
- Tnfrsf1b (tumor necrosis factor receptor superfamily, member 1b)

Identifier: GO:1903054
Synonyms: down regulation of extracellular matrix organisation; down regulation of extracellular matrix organization; down-regulation of extracellular matrix organisation; down-regulation of extracellular matrix organization; downregulation of extracellular matrix organisation; downregulation of extracellular matrix organization
Parent terms: is a negative regulation of cellular component organization; is a regulation of extracellular matrix organization
Regulates: negatively regulates extracellular matrix organization
Child terms with annotated genes: negative regulation of extracellular matrix constituent secretion (4); negative regulation of extracellular matrix disassembly (6); negative regulation of extracellular matrix assembly (3); negative regulation of collagen fibril organization (2)
